Organism: Rattus norvegicus
Source: Reactome, Enrichment Map gene sets
Note: members projected from human orthologs

Genes (4):
Akt2, Pdpk1, Them4, Trib3

Pathway: Activation of PKB
Identifier: 10184163
